Organism: Homo sapiens
Source: Rat Genome Database disease ontology annotations
Evidence codes: IAGP association of genotype and phenotype

Genes annotated directly (1):
- MS4A1 (membrane spanning 4-domains A1): IAGP from ClinVar; IAGP from OMIM; IAGP from ClinVar PMID:25741868; 1 more

Disease: common variable immunodeficiency 5
A common variable immunodeficiency that has material basis in homozygous mutation in the CD20 gene (MS4A1) on chromosome 11q13.
Identifier: DOID:0081148
Synonyms: antibody deficiency due to CD20 defect; CVID5; MS4A1-RELATED CONDITION
Parent terms: is a autosomal recessive disease; is a common variable immunodeficiency
